Organism: Homo sapiens
Source: MSigDB 2026.2.Hs, GO biological process

Members (377):
ABCC9, ACOD1, ACTA2, ADAR, AGBL4, AGBL5, AICDA, AIM2, AIMP1, AKAP1, AP1S1, APOB, APOBEC3A, APOBEC3B, APOBEC3C, APOBEC3D, APOBEC3F, APOBEC3G, APOBEC3H, ARF1, ATAD3A, ATF2, ATG12, ATG16L1, ATG5,
ATG7, AUP1, AZI2, AZU1, BANF1, BATF3, BAX, BCL2, BCL2L1, BCL3, BNIP3, BNIP3L, BPIFA1, BST2, BTBD17, C1QBP, CALR, CARD8, CASP1, CCL11, CCL19, CCL22, CCL4, CCL5, CCL8,
CCT5, CD207, CDK6, CFL1, CGAS, CHMP3, CHRM2, CHUK, CLPB, CLU, CNOT7, CREBZF, CXADR, CXCL10, CXCL12, CXCR4, DCLK1, DDIT4, DDX3X, DDX56, DDX60, DDX60L, DHX15, DHX16, DHX35,
DHX58, DHX9, DTX3L, DUOX1, DUOX2, DUS2, EEF1G, EIF2AK2, EIF2AK4, EIF5A, ELMOD2, ENO1, ERCC6, EXOSC4, EXOSC5, F2RL1, FADD, FCN3, FGR, FMR1, FOSL1, FOXP3, G3BP1, GARIN5A, GATA3,
GBP2, GBP5, GBP7, GLI2, GSDME, GTF2F1, HDAC6, HERC5, HERC6, HIF1A, HMGA2, HNRNPUL1, HSP90AA1, HSPB1, HYAL1, HYAL2, HYAL3, IFI16, IFI27, IFI44, IFI44L, IFI6, IFIH1, IFIT1, IFIT1B,
IFIT2, IFIT3, IFIT5, IFITM1, IFITM2, IFITM3, IFNA10, IFNA14, IFNA16, IFNA17, IFNA2, IFNA21, IFNA4, IFNA5, IFNA6, IFNA7, IFNA8, IFNAR1, IFNAR2, IFNB1, IFNE, IFNG, IFNGR1, IFNGR2, IFNK,
IFNL1, IFNL2, IFNL3, IFNL4, IFNLR1, IFNW1, IFT54, IKBKB, IKBKE, IKBKG, IL10RA, IL10RB, IL12A, IL12B, IL12RB1, IL17RA, IL1B, IL21, IL23A, IL23R, IL6, ILRUN, IRAK3, IRF1, IRF2,
IRF3, IRF5, IRF7, IRGM, ISG15, ISG20, ITCH, IVNS1ABP, KAT2A, LAMTOR5, LGALS8, LGALS9, LILRB1, LYST, MAP3K14, MAPK11, MAPK14, MARCHF2, MAVS, MBL2, MICA, MICB, MID2, MIR130A, MIR141,
MIR146A, MIR21, MIR26B, MIR29B1, MIR302A, MIR30C1, MIR675, MIR758, MLKL, MMP12, MORC3, MOV10, MST1R, MUL1, MX1, MX2, MYD88, MYO1F, NCBP1, NCBP3, NCK1, NDUFAF4, NFKB1, NFKBIZ, NLRC5,
NLRP1, NLRP3, NLRP6, NLRP9, NMB, NMBR, NMI, NPC2, NT5C2, NT5C3A, OAS1, OAS2, OAS3, OASL, ODC1, OPRK1, OTUD4, PARP9, PBLD, PCBP2, PDE12, PENK, PHB1, PHB2, PIM2,
PLA2G10, PLSCR1, PMAIP1, PML, POU2AF1, POU2F2, PPARA, PPM1B, PQBP1, PRF1, PRKRA, PSMA2, PTPRC, PYCARD, PYDC5, RAB2B, RELA, RIGI, RIOK3, RIPK3, RNASE2, RNASE6, RNASEL, RNF135, RNF185,
RNF216, RNF26, RPS15A, RPSA, RRP1B, RSAD2, RTP4, SAMHD1, SAP30BP, SEC11A, SELENOK, SENP7, SERINC3, SERINC5, SETD2, SFTPD, SHFL, SIN3A, SKP2, SLFN11, SLFN13, SMAD3, SMARCA5, SMPD1, STAT1,
STAT2, STING1, STMN1, SYK, TANK, TARBP2, TBK1, TBKBP1, TBX21, TGFB1, TLR2, TLR3, TLR7, TLR8, TLR9, TMEM120A, TNF, TNFAIP3, TNFSF4, TOMM70, TPT1, TRAF3, TRAF3IP2, TRAF3IP3, TRAF6,
TRIM10, TRIM11, TRIM13, TRIM14, TRIM15, TRIM21, TRIM22, TRIM25, TRIM26, TRIM27, TRIM28, TRIM31, TRIM32, TRIM35, TRIM41, TRIM44, TRIM5, TRIM52, TRIM56, TRIM59, TRIM6, TRIM62, TRIM65, TRIM7, TRIM8,
TTC4, UAP1, UBE2N, UBE2W, UBL7, URI1, USP17L2, USP18, USP20, USP27X, USP29, USP44, USP7, VAPB, VWCE, XCL1, YJU2B, ZBP1, ZC3H12A, ZC3HAV1, ZCCHC3, ZDHHC1, ZDHHC11, ZDHHC11B, ZMPSTE24,
ZMYND11, ZNFX1

Gene list: GOBP_RESPONSE_TO_VIRUS
response to virus
Exact source: GO:0009615
